Set: increased risk of pancreatic cancer
Species: Homo sapiens
Database: Enrichr library DisGeNET
Set type: genes associated with a disease
Resource: https://www.disgenet.org

Genes (11):
SMAD4, COL14A1, SPINK1, STK11, GCGR, CHEK2, AAGAB, MDM2, KRAS, VHL, TP53
